Compound: WAY-320248
Species: Homo sapiens
Database: Probes & Drugs

Targets (4):
- SMN1 (survival of motor neuron 1, telomeric): biochemical pActivity 8.05
- HSD17B10 (hydroxysteroid 17-beta dehydrogenase 10): biochemical pActivity 4.5
- ALDH1A1 (aldehyde dehydrogenase 1 family member A1): biochemical pActivity 4.5
- KDM4E (lysine demethylase 4E): biochemical pActivity 4.45
